GO term: RNA polymerase complex
Species: Schizosaccharomyces pombe
Database: Gene Ontology annotations
Description: Any complex that possesses RNA polymerase activity; generally comprises a catalytic subunit and one or more additional subunits.
Identifier: GO:0030880
Synonyms: multisubunit RNA polymerase
Parent terms: is a transferase complex, transferring phosphorus-containing groups; is a intracellular protein-containing complex
Child terms with annotated genes: DNA-directed RNA polymerase complex (76); RNA-directed RNA polymerase complex (3)
Aspect: cellular component
Evidence codes: IEA electronic annotation

Genes annotated directly (2):
- rpb4 (DNA-directed RNA polymerase II subunit Rpb4): part of, IEA
- rpc17 (DNA-directed RNA polymerase III subunit Rpc17): part of, IEA

Further genes annotated to more specific terms (77):
cdc73, cid12, hrr1, ker1, leo1, mcs2, mcs6, mtf1, nuc1, paf1, pmh1, pol1, prf1, ptr8, rad15, rba50, rdp1, rpa12, rpa2, rpa34, rpa43, rpa49, rpb1, rpb10, rpb11,
rpb2, rpb3, rpb5, rpb6, rpb7, rpb8, rpb9, rpc1, rpc10, rpc11, rpc19, rpc2, rpc25, rpc31, rpc34, rpc37, rpc40, rpc53, rpc82, rpo41, spb70, spp1, spp2, ssl1, taf1,
taf10, taf11, taf12, taf13, taf2, taf3, taf4, taf5, taf51, taf6, taf7, taf8, taf9, tbp1, tfa1, tfa2, tfb1, tfb2, tfb4, tfb5, tfb6, tfg1, tfg2, tfg3, toa1,
toa2, tpr1
